Organism: Mus musculus
Source: MSigDB 2026.2.Mm, Mammalian Phenotype Ontology

Members (20):
Atp2a2, Crebbp, Egln1, Ep300, Fgfr2, Flrt2, Foxp1, Gata4, Gja1, Mapk11, Nprl3, Pparg, Rbpms, Shroom3, Sptbn1, Srsf5, Vcam1, Vegfa, Ywhae, Zfpm2

Gene list: MP_THIN_VENTRICLE_MYOCARDIUM_COMPACT_LAYER
reduced thickness of the ventricular portion of the outer, dense layer of the myocardium
Exact source: MP:0010556
